# negative regulation of canonical NF-kappaB signal transduction

Organism: Sus scrofa
Source: Gene Ontology annotations
Aspect: biological process
Evidence codes: IBA biological aspect of ancestor; IEA electronic annotation; ISS sequence or structural similarity

Any process that stops, prevents, or reduces the frequency, rate or extent of a canonical NF-kappaB signaling cascade.

Genes annotated directly (4):
- ESR1 (estrogen receptor 1): involved in, ISS; IEA
- STAT1 (signal transducer and activator of transcription 1): involved in, ISS
- NFKBIL1 (NFKB inhibitor like 1): involved in, IEA; IBA
- RHOA (ras homolog family member A): involved in, ISS

Genes annotated directly: involved in, IEA (42):
- ADIPOQ (adiponectin, C1Q and collagen domain containing)
- ANXA4 (annexin A4)
- ARRB1 (arrestin beta 1)
- ARRB2 (arrestin beta 2)
- AZI2 (5-azacytidine induced 2)
- CACTIN (cactin, spliceosome C complex subunit)
- CCDC22 (coiled-coil domain containing 22)
- CHRNA7 (cholinergic receptor nicotinic alpha 7 subunit)
- CYLD (CYLD lysine 63 deubiquitinase)
- DAB2IP (DAB2 interacting protein)
- IRAK1 (interleukin 1 receptor associated kinase 1)
- IRAK2 (interleukin 1 receptor associated kinase 2)
- LOC102165807 (E3 ubiquitin-protein ligase Itchy homolog)
- MAPKBP1 (mitogen-activated protein kinase binding protein 1)
- NKIRAS1 (NFKB inhibitor interacting Ras like 1)
- NKIRAS2 (NFKB inhibitor interacting Ras like 2)
- NLRC5 (NLR family CARD domain containing 5)
- NLRP6 (NLR family pyrin domain containing 6)
- NR1D1 (nuclear receptor subfamily 1 group D member 1)
- NR1H4 (nuclear receptor subfamily 1 group H member 4)
- PIAS4 (protein inhibitor of activated STAT 4)
- PPM1B (protein phosphatase, Mg2+/Mn2+ dependent 1B)
- PPP2CB (protein phosphatase 2 catalytic subunit beta)
- PRMT2 (protein arginine methyltransferase 2)
- RBX1 (ring-box 1)
- RHOH (ras homolog family member H)
- RIOK3 (RIO kinase 3)
- RIPK1 (receptor interacting serine/threonine kinase 1)
- SNIP1 (Smad nuclear interacting protein 1)
- TANK (TRAF family member associated NFKB activator)
- TAX1BP1 (Tax1 binding protein 1)
- TGFBR3 (transforming growth factor beta receptor 3)
- TLE1 (TLE family member 1, transcriptional corepressor)
- TMC8 (transmembrane channel like 8)
- TNIP3 (TNFAIP3 interacting protein 3)
- TREM2 (triggering receptor expressed on myeloid cells 2)
- TRIM28 (tripartite motif containing 28)
- TRIM39 (tripartite motif containing 39)
- TRIM40 (tripartite motif containing 40)
- TSPAN6 (tetraspanin 6)
- USP10 (ubiquitin specific peptidase 10)
- USP20 (ubiquitin specific peptidase 20)

Genes annotated directly: involved in, IBA; IEA (8):
- C15orf39
- NFKBIA (NFKB inhibitor alpha)
- NLRC3 (NLR family CARD domain containing 3)
- NLRP12 (NLR family pyrin domain containing 12)
- OTUD7B (OTU deubiquitinase 7B)
- TNFAIP3 (TNF alpha induced protein 3)
- TNIP1 (TNFAIP3 interacting protein 1)
- TRIM59 (tripartite motif containing 59)

Identifier: GO:0043124
Synonyms: down regulation of I-kappaB kinase/NF-kappaB cascade; down-regulation of I-kappaB kinase/NF-kappaB cascade; downregulation of I-kappaB kinase/NF-kappaB cascade; inhibition of I-kappaB kinase/NF-kappaB cascade; negative regulation of I-kappaB kinase/NF-kappaB cascade; negative regulation of I-kappaB kinase/NF-kappaB signaling
Parent terms: is a regulation of canonical NF-kappaB signal transduction; is a negative regulation of intracellular signal transduction
Regulates: negatively regulates canonical NF-kappaB signal transduction
